# Csdc2 (cold shock domain containing C2, RNA binding)

Organism: Mus musculus
Source: RegNetwork

Targets (2):
- Ldb1 (LIM domain binding 1)
- Nfe2 (nuclear factor, erythroid derived 2)
